Organism: Rattus norvegicus
Source: Gene Ontology annotations
Aspect: biological process
Evidence codes: IEA electronic annotation; IEP expression pattern; ISO sequence orthology; ISS sequence or structural similarity

Genes annotated directly (6):
- Gja1 (gap junction protein, alpha 1): involved in, IEP PMID:10990491
- Kdr (kinase insert domain receptor): involved in, ISS; IEA; ISO
- Cd34 (CD34 molecule): involved in, ISO
- Ccm2 (CCM2 scaffold protein): involved in, IEA
- Gja4 (gap junction protein, alpha 4): involved in, IEP PMID:10990491
- Gja5 (gap junction protein, alpha 5): involved in, IEP PMID:10990491

Genes annotated directly: acts upstream of or within, ISO (5):
Cysltr1, Slc40a1, Abcc1, Naglu, Cd2ap

Further genes annotated to more specific terms (107):
Abcb1b, Acvr1, Acvr2b, Acvrl1, Afdn, Agt, Amotl2, Arhgef26, Bmpr2, Bsg, Cdh5, Cldn1, Cldn3, Cldn5, Clic4, Cnmd, Col12a1, Col18a1, Csnk2b, Ctnnb1, Cul3, Cxcr4, Dll1, Dll4, Dmd,
Dsp, Edn1, Ednra, Ehf, Ezr, F11r, F2rl1, Fasn, Fbn1, Flvcr2, Foxc2, Foxp3, Fstl1, Fzd4, Gpx1, Hapln2, Heg1, Hey1, Hey2, Hoxa13, Hpse, Icam1, Id1, Ift88, Kctd10,
Kdm6b, Lipa, Magi1, Marveld2, Mesp1, Met, Mir21, Mir874, Msn, Myadm, Myd88, Ndp, Nos3, Notch1, Notch4, Nr2f2, Nrg1, Pde2a, Pde4d, Pdgfb, Pdpn, Pecam1, Plod3, Ppp1r16a, Ppp1r16b,
Prox1, Prox2, Ptn, Ptprs, Rap1a, Rap1b, Rap2c, Rapgef1, Rapgef2, Rapgef3, Rbpj, Rdx, Rhoa, Rhob, Robo4, S1pr1, Set, Setsip, Smad4, Sox17, Sox18, Spry1, Sptbn4, Stard13, Stc1,
Tie1, Tjp1, Tjp2, Tmem100, Tnmd, Ubiad1, Vezf1

GO term: endothelium development
The process whose specific outcome is the progression of an endothelium over time, from its formation to the mature structure. Endothelium refers to the layer of cells lining blood vessels, lymphatics, the heart, and serous cavities, and is derived from bone marrow or mesoderm. Corneal endothelium is a special case, derived from neural crest cells.
Identifier: GO:0003158
Parent terms: is a epithelium development
Child terms with annotated genes: morphogenesis of an endothelium (16); endothelial cell differentiation (94); glomerular endothelium development (6)
